microRNA set: SIAE
Species: Homo sapiens
Database: miEAA, miRTarBase mature

microRNAs (15):
hsa-miR-2467-3p, hsa-miR-6511a-5p, hsa-miR-6516-5p, hsa-miR-1247-3p, hsa-miR-377-5p, hsa-miR-3612, hsa-miR-4257, hsa-miR-4537, hsa-miR-6499-3p, hsa-miR-6086, hsa-miR-4252, hsa-miR-1827, hsa-miR-650, hsa-miR-1910-3p, hsa-miR-455-3p
